Organism: Xenopus laevis
Source: Alliance of Genome Resources disease annotations
Evidence codes: IEA electronic annotation

Associated genes (1):
- cant1.L (calcium activated nucleotidase 1 L homeolog): implicated via orthology, IEA based on CANT1 (Hsa)

Disease: multiple epiphyseal dysplasia 7
A multiple epiphyseal dysplasia that has material basis in homozygous mutation in the CANT1 gene on chromosome 17q25.
Identifier: DOID:0070302
Synonyms: EDM7
Parent terms: is a autosomal recessive disease; is a multiple epiphyseal dysplasia
